Organism: Homo sapiens
Source: DSigDB
Evidence: PubChem bioassay activity

Targets (4):
- ALDH1A1 (aldehyde dehydrogenase 1 family member A1): Potency 10.0 uM
- NFE2L2 (NFE2 like bZIP transcription factor 2): Potency 37.578 uM
- NR1I2 (nuclear receptor subfamily 1 group I member 2): Potency 50.1187 uM
- TDP1 (tyrosyl-DNA phosphodiesterase 1): Potency 20.5962 uM

Compound: Thiophanate-methyl
